generation of neurons
Xenopus tropicalis, Gene Ontology annotations

The process in which nerve cells are generated. This includes the production of neuroblasts and their differentiation into neurons.

Identifier: GO:0048699
Synonyms: neuron generation
Parent terms: is a neurogenesis
Child terms with annotated genes: neuron migration (20); neuroblast proliferation (2); neuroblast differentiation (2); forebrain generation of neurons (6); neuron differentiation (463)
Aspect: biological process
Further genes annotated only to more specific terms: 484
Evidence codes: IBA biological aspect of ancestor; IEA electronic annotation

Genes annotated directly (1):
- pals1 (protein associated with LIN7 1, MAGUK p55 family member): acts upstream of or within, IEA | involved in, IBA
